microRNA set: regulation of glucose metabolic process (GO:0010906)
Species: Homo sapiens
Database: miEAA, GO Annotations indirect mature

microRNAs (548):
hsa-let-7a-3p hsa-let-7b-3p hsa-let-7b-5p hsa-let-7c-5p hsa-let-7f-1-3p hsa-let-7f-2-3p hsa-miR-101-3p hsa-miR-103a-3p hsa-miR-103b hsa-miR-105-5p hsa-miR-106a-5p hsa-miR-106b-5p hsa-miR-10a-5p hsa-miR-10b-5p hsa-miR-1179 hsa-miR-1185-1-3p hsa-miR-1185-2-3p hsa-miR-1199-3p hsa-miR-122-5p hsa-miR-1227-3p hsa-miR-1229-3p hsa-miR-1236-3p hsa-miR-124-3p hsa-miR-1246 hsa-miR-1248
hsa-miR-1250-3p hsa-miR-1251-3p hsa-miR-1252-5p hsa-miR-125b-5p hsa-miR-126-3p hsa-miR-127-5p hsa-miR-1273h-3p hsa-miR-1273h-5p hsa-miR-1277-3p hsa-miR-1277-5p hsa-miR-128-3p hsa-miR-129-5p hsa-miR-1290 hsa-miR-1303 hsa-miR-1304-3p hsa-miR-1307-3p hsa-miR-132-3p hsa-miR-1324 hsa-miR-133b hsa-miR-134-3p hsa-miR-137-3p hsa-miR-138-1-3p hsa-miR-138-5p hsa-miR-140-3p hsa-miR-142-5p
hsa-miR-144-3p hsa-miR-1468-3p hsa-miR-148b-3p hsa-miR-149-3p hsa-miR-149-5p hsa-miR-150-5p hsa-miR-152-5p hsa-miR-153-5p hsa-miR-1537-3p hsa-miR-154-3p hsa-miR-155-3p hsa-miR-155-5p hsa-miR-15a-5p hsa-miR-15b-5p hsa-miR-16-5p hsa-miR-17-3p hsa-miR-17-5p hsa-miR-181a-5p hsa-miR-181b-5p hsa-miR-181c-5p hsa-miR-181d-5p hsa-miR-182-3p hsa-miR-182-5p hsa-miR-1827 hsa-miR-183-5p
hsa-miR-186-3p hsa-miR-186-5p hsa-miR-18a-3p hsa-miR-18a-5p hsa-miR-18b-5p hsa-miR-1908-3p hsa-miR-190a-3p hsa-miR-1910-3p hsa-miR-1914-3p hsa-miR-1915-3p hsa-miR-192-5p hsa-miR-193b-5p hsa-miR-195-5p hsa-miR-196a-3p hsa-miR-197-3p hsa-miR-198 hsa-miR-199a-3p hsa-miR-199a-5p hsa-miR-199b-3p hsa-miR-199b-5p hsa-miR-19a-3p hsa-miR-19b-3p hsa-miR-200c-3p hsa-miR-203a-3p hsa-miR-204-5p
hsa-miR-2054 hsa-miR-20a-5p hsa-miR-20b-5p hsa-miR-2113 hsa-miR-2116-3p hsa-miR-2117 hsa-miR-214-5p hsa-miR-215-5p hsa-miR-216a-5p hsa-miR-217-5p hsa-miR-218-2-3p hsa-miR-218-5p hsa-miR-22-3p hsa-miR-221-3p hsa-miR-222-5p hsa-miR-224-3p hsa-miR-23b-3p hsa-miR-2467-3p hsa-miR-25-3p hsa-miR-25-5p hsa-miR-26b-3p hsa-miR-26b-5p hsa-miR-27a-3p hsa-miR-27b-3p hsa-miR-2861
hsa-miR-29c-3p hsa-miR-300 hsa-miR-302a-3p hsa-miR-302b-3p hsa-miR-302c-3p hsa-miR-302d-3p hsa-miR-302e hsa-miR-30b-3p hsa-miR-30c-1-3p hsa-miR-30c-2-3p hsa-miR-3122 hsa-miR-3129-5p hsa-miR-3133 hsa-miR-3136-3p hsa-miR-3160-3p hsa-miR-3160-5p hsa-miR-3165 hsa-miR-3166 hsa-miR-3167 hsa-miR-3171 hsa-miR-3177-3p hsa-miR-3180 hsa-miR-3180-3p hsa-miR-3184-3p hsa-miR-3184-5p
hsa-miR-3187-3p hsa-miR-3190-5p hsa-miR-3192-5p hsa-miR-3196 hsa-miR-32-3p hsa-miR-3200-3p hsa-miR-329-3p hsa-miR-331-3p hsa-miR-335-5p hsa-miR-339-5p hsa-miR-33b-3p hsa-miR-33b-5p hsa-miR-340-3p hsa-miR-34a-3p hsa-miR-34a-5p hsa-miR-3609 hsa-miR-3611 hsa-miR-3612 hsa-miR-3613-3p hsa-miR-3613-5p hsa-miR-362-3p hsa-miR-3622a-3p hsa-miR-3622b-3p hsa-miR-363-5p hsa-miR-3646
hsa-miR-3648 hsa-miR-3650 hsa-miR-3657 hsa-miR-365a-3p hsa-miR-365b-3p hsa-miR-3662 hsa-miR-3665 hsa-miR-3667-3p hsa-miR-3667-5p hsa-miR-3675-3p hsa-miR-3677-5p hsa-miR-3686 hsa-miR-3688-3p hsa-miR-3689a-3p hsa-miR-3689b-3p hsa-miR-3689c hsa-miR-3689d hsa-miR-369-3p hsa-miR-3692-3p hsa-miR-3714 hsa-miR-372-3p hsa-miR-373-3p hsa-miR-374a-5p hsa-miR-374b-5p hsa-miR-374c-5p
hsa-miR-375-3p hsa-miR-376a-3p hsa-miR-376b-3p hsa-miR-377-3p hsa-miR-377-5p hsa-miR-381-3p hsa-miR-383-3p hsa-miR-3908 hsa-miR-3913-5p hsa-miR-3924 hsa-miR-3926 hsa-miR-3929 hsa-miR-3934-5p hsa-miR-3978 hsa-miR-423-5p hsa-miR-424-5p hsa-miR-425-3p hsa-miR-425-5p hsa-miR-4252 hsa-miR-4253 hsa-miR-4257 hsa-miR-4262 hsa-miR-4264 hsa-miR-4269 hsa-miR-4273
hsa-miR-4279 hsa-miR-4280 hsa-miR-4284 hsa-miR-4285 hsa-miR-4287 hsa-miR-432-3p hsa-miR-4421 hsa-miR-4435 hsa-miR-4446-3p hsa-miR-4453 hsa-miR-4455 hsa-miR-4466 hsa-miR-4474-5p hsa-miR-4478 hsa-miR-4485-5p hsa-miR-4487 hsa-miR-4492 hsa-miR-4495 hsa-miR-4498 hsa-miR-449a hsa-miR-449b-5p hsa-miR-449c-3p hsa-miR-4501 hsa-miR-4504 hsa-miR-4505
hsa-miR-450a-1-3p hsa-miR-4510 hsa-miR-4512 hsa-miR-452-5p hsa-miR-4524a-3p hsa-miR-4524a-5p hsa-miR-4524b-3p hsa-miR-4524b-5p hsa-miR-4533 hsa-miR-4536-5p hsa-miR-4537 hsa-miR-4538 hsa-miR-455-3p hsa-miR-4632-3p hsa-miR-4635 hsa-miR-4638-5p hsa-miR-4640-3p hsa-miR-4641 hsa-miR-4643 hsa-miR-4649-3p hsa-miR-466 hsa-miR-4666a-3p hsa-miR-4667-3p hsa-miR-4668-5p hsa-miR-4669
hsa-miR-4675 hsa-miR-4676-3p hsa-miR-4681 hsa-miR-4684-5p hsa-miR-4685-3p hsa-miR-4687-3p hsa-miR-4690-3p hsa-miR-4694-3p hsa-miR-4695-5p hsa-miR-4698 hsa-miR-4701-5p hsa-miR-4713-5p hsa-miR-4722-5p hsa-miR-4725-5p hsa-miR-4726-3p hsa-miR-4728-5p hsa-miR-4731-5p hsa-miR-4735-3p hsa-miR-4736 hsa-miR-4741 hsa-miR-4743-3p hsa-miR-4747-5p hsa-miR-4749-3p hsa-miR-4750-3p hsa-miR-4755-3p
hsa-miR-4764-5p hsa-miR-4765 hsa-miR-4768-3p hsa-miR-4771 hsa-miR-4772-3p hsa-miR-4775 hsa-miR-4781-3p hsa-miR-4786-3p hsa-miR-4786-5p hsa-miR-4789-3p hsa-miR-4790-3p hsa-miR-4793-3p hsa-miR-4796-3p hsa-miR-4797-3p hsa-miR-483-3p hsa-miR-483-5p hsa-miR-485-3p hsa-miR-485-5p hsa-miR-487a-3p hsa-miR-490-3p hsa-miR-497-3p hsa-miR-497-5p hsa-miR-5001-5p hsa-miR-5007-3p hsa-miR-5010-3p
hsa-miR-5011-5p hsa-miR-503-5p hsa-miR-504-3p hsa-miR-504-5p hsa-miR-506-5p hsa-miR-508-5p hsa-miR-5088-3p hsa-miR-5089-5p hsa-miR-5092 hsa-miR-510-5p hsa-miR-512-3p hsa-miR-515-3p hsa-miR-5186 hsa-miR-5193 hsa-miR-5194 hsa-miR-5196-5p hsa-miR-519d-3p hsa-miR-519e-3p hsa-miR-520a-3p hsa-miR-520b-3p hsa-miR-520c-3p hsa-miR-520d-3p hsa-miR-520e-3p hsa-miR-520f-3p hsa-miR-520g-3p
hsa-miR-520h hsa-miR-522-3p hsa-miR-526b-3p hsa-miR-532-3p hsa-miR-539-3p hsa-miR-542-3p hsa-miR-543 hsa-miR-548a-5p hsa-miR-548ab hsa-miR-548ad-5p hsa-miR-548ae-5p hsa-miR-548ah-5p hsa-miR-548aj-5p hsa-miR-548ak hsa-miR-548am-5p hsa-miR-548ao-5p hsa-miR-548ap-5p hsa-miR-548aq-5p hsa-miR-548ar-5p hsa-miR-548as-5p hsa-miR-548at-3p hsa-miR-548at-5p hsa-miR-548au-5p hsa-miR-548av-5p hsa-miR-548aw
hsa-miR-548ax hsa-miR-548ay-3p hsa-miR-548ay-5p hsa-miR-548b-5p hsa-miR-548bb-5p hsa-miR-548c-5p hsa-miR-548d-5p hsa-miR-548f-5p hsa-miR-548g-5p hsa-miR-548h-5p hsa-miR-548i hsa-miR-548j-5p hsa-miR-548k hsa-miR-548l hsa-miR-548o-5p hsa-miR-548s hsa-miR-548w hsa-miR-548x-5p hsa-miR-548y hsa-miR-558 hsa-miR-5580-3p hsa-miR-5585-5p hsa-miR-5589-3p hsa-miR-5589-5p hsa-miR-559
hsa-miR-561-5p hsa-miR-564 hsa-miR-5680 hsa-miR-5681a hsa-miR-5681b hsa-miR-5685 hsa-miR-5690 hsa-miR-5692a hsa-miR-5692b hsa-miR-5692c hsa-miR-5693 hsa-miR-5694 hsa-miR-5699-3p hsa-miR-570-3p hsa-miR-5701 hsa-miR-5787 hsa-miR-582-5p hsa-miR-588 hsa-miR-593-3p hsa-miR-597-3p hsa-miR-603 hsa-miR-605-3p hsa-miR-6077 hsa-miR-6078 hsa-miR-6079
hsa-miR-6086 hsa-miR-609 hsa-miR-6127 hsa-miR-6129 hsa-miR-6130 hsa-miR-6133 hsa-miR-6134 hsa-miR-615-3p hsa-miR-619-5p hsa-miR-621 hsa-miR-622 hsa-miR-630 hsa-miR-636 hsa-miR-646 hsa-miR-6499-3p hsa-miR-650 hsa-miR-6504-3p hsa-miR-6506-5p hsa-miR-651-3p hsa-miR-6511a-5p hsa-miR-6512-3p hsa-miR-6512-5p hsa-miR-6513-5p hsa-miR-6514-3p hsa-miR-6514-5p
hsa-miR-6516-5p hsa-miR-655-3p hsa-miR-656-3p hsa-miR-658 hsa-miR-663b hsa-miR-665 hsa-miR-670-3p hsa-miR-6715b-5p hsa-miR-6720-3p hsa-miR-6720-5p hsa-miR-6724-5p hsa-miR-6732-3p hsa-miR-6734-3p hsa-miR-6734-5p hsa-miR-6735-3p hsa-miR-6738-5p hsa-miR-6740-3p hsa-miR-6741-3p hsa-miR-6741-5p hsa-miR-6745 hsa-miR-6746-5p hsa-miR-6749-3p hsa-miR-675-5p hsa-miR-6758-3p hsa-miR-676-5p
hsa-miR-6760-5p hsa-miR-6764-5p hsa-miR-6765-3p hsa-miR-6770-5p hsa-miR-6771-3p hsa-miR-6771-5p hsa-miR-6772-5p hsa-miR-6773-5p hsa-miR-6776-5p hsa-miR-6779-5p hsa-miR-6780a-5p hsa-miR-6785-5p hsa-miR-6788-5p hsa-miR-6790-3p hsa-miR-6799-5p hsa-miR-6807-5p hsa-miR-6808-5p hsa-miR-6811-3p hsa-miR-6816-5p hsa-miR-6818-3p hsa-miR-6820-5p hsa-miR-6827-3p hsa-miR-6830-5p hsa-miR-6838-5p hsa-miR-6840-3p
hsa-miR-6849-3p hsa-miR-6851-5p hsa-miR-6862-5p hsa-miR-6865-3p hsa-miR-6870-3p hsa-miR-6883-5p hsa-miR-6884-5p hsa-miR-6887-3p hsa-miR-6888-3p hsa-miR-6890-3p hsa-miR-6893-5p hsa-miR-6895-3p hsa-miR-7-5p hsa-miR-7106-5p hsa-miR-7108-3p hsa-miR-7109-3p hsa-miR-7114-5p hsa-miR-7155-3p hsa-miR-7156-5p hsa-miR-7160-5p hsa-miR-758-3p hsa-miR-762 hsa-miR-764 hsa-miR-766-3p hsa-miR-769-5p
hsa-miR-7703 hsa-miR-7843-3p hsa-miR-7848-3p hsa-miR-7851-3p hsa-miR-7977 hsa-miR-8054 hsa-miR-8076 hsa-miR-8086 hsa-miR-8485 hsa-miR-873-5p hsa-miR-876-5p hsa-miR-887-5p hsa-miR-891a-3p hsa-miR-892c-3p hsa-miR-9-5p hsa-miR-92a-3p hsa-miR-92b-3p hsa-miR-93-5p hsa-miR-936 hsa-miR-940 hsa-miR-942-5p hsa-miR-944 hsa-miR-98-3p
